Factor: AUTS2 (activator of transcription and developmental regulator AUTS2)
Species: Homo sapiens
Database: GTRD 20.06
Method: at least one ChIP-seq meta-cluster of the factor in the promoter, -1000 to +100 bp from the transcription start site

Bound genes (710):
AAK1, ABR, AC004839.2, AC005288.1, AC007686.3, AC007881.3, AC008277.1, AC009961.1, AC010761.2, AC010997.3, AC010997.5, AC018730.1, AC019131.1, AC020910.5, AC023509.3, AC023790.2, AC026124.2, AC027307.3, AC069148.1, AC093484.4, AC108134.2, AC112220.2, AC124067.1, AC135371.1, AC243571.2,
ACADVL, ACOX1, AFF4, AFF4-DT, AGPAT1, AIRIM, AKAP1, AKAP8, AKAP8L, AL049597.2, AL138831.2, AL162464.1, AL392172.1, AL450992.1, AL513211.1, AL592166.1, AL592431.1, AL645941.3, AL732292.2, ANAPC1, ANAPC4, ANP32E, ANXA2R-AS1, AP003174.1, AP1G1,
AP3S1, APTX, ARHGAP12, ARHGAP15, ARHGAP21, ARHGDIA, ARL6IP4, ARPC5L, ARRDC3, ARRDC3-AS1, ASB7, ASCC1, ATE1, ATF6, ATG12, ATOH8, ATP2B1, ATP2B1-AS1, ATP5PO, ATXN1, ATXN2, ATXN7, AZIN1, B3GALT4, B3GALT9,
B4GALT1-AS1, BACH2, BAHCC1, BAZ2B, BCAP29, BCL2L11, BCR, BCRP8, BHLHE40-AS1, BKGD, BLOC1S1, BMI1, BRAP, BRCC3, C15orf61, C9orf43, C9orf78, CACUL1, CAGE1, CALM2, CAP1, CBX3, CBX3P2, CCBE1, CCDC107,
CCDC134, CCDC146, CCDC183-AS1, CCND1, CCNG1, CDC50A, CDH2, CDK4, CDK6, CDKN1A, CDKN1B, CDKN2C, CDT1, CENPQ, CEP290, CEP83, CEP83-DT, CFAP418, CFAP70, CHD2, CHP1, CHST11, CHTOP, CILK1, CITED2,
CKAP2L, CLPTM1L, CMC4, CMTR2, CNIH3, CNOT7, CNOT8, CNTROB, COG2, COL19A1, COMMD3, COQ6, COX20, COX5B, CPLANE1, CREBL2, CSE1L-DT, CSNK2B, CTBP2, CTNNA1, CTNNA1-AS1, CYFIP2, DARS1, DAZAP2, DCPH1,
DDB1, DDIAS, DDIT4, DDX21, DDX24, DDX3X, DDX52, DDX55, DESI2, DIP2A, DLG4, DNAJA1, DNAJB12, DNM1L, DONSON, DPYSL3, DST, DSTYK, DUSP6, DYRK1A, EFHB, EGLN1, EIF4A1, EIF4E, EIF4G1,
EIF4G2, EML4, EML6, ENSG00000115239, ENSG00000119812, ENSG00000145979, ENSG00000148362, ENSG00000176700, ENSG00000203706, ENSG00000214439, ENSG00000223635, ENSG00000223653, ENSG00000226386, ENSG00000226864, ENSG00000227543, ENSG00000229931, ENSG00000230185, ENSG00000231441, ENSG00000233547, ENSG00000233639, ENSG00000233937, ENSG00000237945, ENSG00000238045, ENSG00000239500, ENSG00000243024,
ENSG00000245904, ENSG00000248668, ENSG00000249776, ENSG00000250061, ENSG00000250629, ENSG00000251209, ENSG00000253320, ENSG00000255471, ENSG00000255864, ENSG00000258311, ENSG00000258325, ENSG00000259349, ENSG00000260729, ENSG00000263020, ENSG00000263809, ENSG00000264920, ENSG00000268364, ENSG00000271853, ENSG00000271949, ENSG00000272273, ENSG00000272562, ENSG00000272647, ENSG00000272801, ENSG00000272853, ENSG00000273433,
ENSG00000275011, ENSG00000276302, ENSG00000277986, ENSG00000278039, ENSG00000279692, ENSG00000280987, ENSG00000283590, ETF1, ETV2, EWSR1, EXD1, EXOSC1, EXTL3-AS1, FAM120B, FAM161B, FAM241B, FANCA, FASN, FDXR, FER, FGD6, FHIP1A, FHIP1A-DT, FKBP9, FKTN,
FKTN-AS1, FLOT1, FMO5, FOXD1, FOXK2, FOXO3, FOXP2, FZD7, FZD8, GAPDH, GAS1, GATA3, GATA3-AS1, GCC2, GCDH, GCFC2, GDAP2, GFI1, GFRA3, GLA, GLCE, GLI3, GNAL, GNG12-AS1, GNL3,
GPANK1, GREB1L, GRID1-AS2, GSE1, GTF3C5, GTPBP3, GTSF1, H3-3A, H4C16, HACD3, HDDC3, HDGF, HECTD2, HELZ, HERC4, HES1, HES6, HEXA, HEXA-AS1, HEXIM2, HEY2-AS1, HIPK1, HIPK1-AS1, HMGN2, HMMR,
HNRNPDL, HNRNPF, HNRNPH2, HNRNPK, HOMER2, HOXA-AS3, HOXA10, HOXA10-AS, HOXA3, HOXA4, HOXA5, HOXA6, HOXA9, HOXB-AS1, HOXB2, HOXB6, HOXB7, HOXC-AS2, HOXC4, HOXD10, HRK, HS3ST3A1, HS3ST3B1, HSF2BP, HSPA9,
HTR7P1, IARS1, IBA57, IBA57-DT, ID2, ID2-AS1, ID3, IDE, IDH1, IDH1-AS1, IGBP1, IGF2BP1, IGFBP5, IMP4, ING2, ING2-DT, INSM1, INVS, IQCH-AS1, ISL1, IST1, ITFG2, ITFG2-AS1, ITGA7, ITGAV,
JAGN1, JMJD8, KANSL1, KAT6B, KCMF1, KCNK1, KCTD15, KIAA1958, KIF23-AS1, KIF4A, KIFAP3, KIFBP, KLHL13, LARP1, LCA5, LCOR, LDHA, LIAS, LIG3, LINC01411, LINC02817, LMO4, LOC101927687, LOC105369167, LRRC1,
LRRC46, LRRC7, LRRC8C, LRRC8C-DT, LRSAM1, LTB4R2, MACIR, MAGOH-DT, MAN2A2, MANBA, MAP3K12, MAPK4, MAPKAPK5, MAPKAPK5-AS1, MARCHF7, MASTL, MAT2A, MCC, MCRS1, MDM2, MDN1, MECOM, MED27, MIDN, MIF4GD,
MIR1915, MIR193BHG, MIR3651, MIR4674, MLLT10, MMUT, MON2, MORF4L1, MPV17, MRPL24, MRPL33, MRPL43, MSL2, MTCP1, MXI1, MYCN, MYL12-AS1, MYL12B, MYO19, MZT2B, NAA38, NAGK, NAMPT, NAMPT-AS1, NDEL1,
NDOR1, NDUFAF6, NEK8, NELL2, NEO1, NEUROG1, NFIA, NIFK-AS1, NMT2, NOP2, NOP56, NPR3, NPTX1, NR2F1, NR2F2, NR3C1, NRP1, NRP2, NRSN2-AS1, NSUN4, NT5C3B, NUDCD2, OAT, ODAD2, OSGEPL1,
OSGEPL1-AS1, PABPN1, PANK1, PANK1-AS1, PAOX, PARD3, PARP6, PARP8, PBRM1, PDCD6IP, PDE4D, PDE4D-AS1, PDE5A, PDLIM1, PEX39, PFKFB3, PFKFB3-AS1, PFKP, PHACTR2, PHF19, PHF3, PHF8, PIERCE1, PIP4K2A, PKM,
PLXDC1, PMAIP1, PNCK, POLL, POLR1A, POLR3A, POLR3C, POP4, POU3F2, PPM1D, PPP1R12A, PPP1R12A-AS1, PPP4R3B, PRCP, PRKAA1, PRKAB1, PRKAB1-AS1, PRMT2IP, PRSS23, PSME4, PSPH, PTGES3L, PTGES3L-AARSD1, PTMA, PTPN4,
PTPRG, PVT1, RACK1, RAD1, RAMAC, RASGEF1B, RBBP7, RBM15-AS1, RBM39, RDX, REPIN1, RERE, REV3L, RFTN1, RHBDD3, RMND1, RMRP, RNF113A, RNF115, RNF145, RNF217, RNF217-AS1, RNF43, RNF44, RNFT2,
RNU6-920P, RPL26, RPL37, RPL4, RPL5, RPL7L1, RPL9, RPRD2, RPS15, RPS19, RPS24, RPS28, RPS4X, RPS8, RSL24D1, RUNDC1, RUSC1, RUSC1-AS1, S100A10, SAFB, SAMD4B, SARS2, SATB2, SCAP, SCDAL,
SEC11A, SEMA3D, SERTAD4, SET, SFT2D1, SH3YL1, SIRT5, SLC24A1, SLC35A2, SLC35F5, SLC38A1, SLC38A2, SLC6A8, SLCO5A1, SLCO5A1-AS1, SLIT2, SMAD6, SMAD7, SMAP2, SMCHD1, SMPD4, SNAP29, SNHG4, SNORA80B, SNORA84,
SNORD38A, SNORD38B, SNORD46, SNORD65, SNORD96A, SPATA4, SPRING1, SPRYD4, SPTBN1, SRSF1, SRSF3, SSR1, ST3GAL5, STARD7, STIM1, STIM1-AS1, STK26, STN1, SUPT5H, SUV39H2, SVIL, SYNCRIP, TACO1, TARBP2, TBC1D13,
TEN1, TEN1-CDK3, TFAP2A, TFIP11, TGIF1, THAP7, THAP7-AS1, THOC7, TIMM29, TIMM8A, TIPARP, TLCD1, TLCD3A, TLE3, TLE4, TLE6, TLK1, TM7SF3, TMED2, TMEM11, TMEM11-DT, TMEM132E, TMEM132E-DT, TMEM203, TMEM30A-DT,
TMEM33, TMEM51, TMEM51-AS1, TNRC6C, TOB2, TOP2A, TPRA1, TPRN, TRAF3IP2-AS1, TRAF4, TRAPPC1, TRIM37, TRIM7, TSPAN31, TTC41P, TTLL2, TUBA1B, TUBB, TUBB4B, TUBGCP4, TWNK, TXNL1, TYRP1, UBAC2, UBL7-DT,
UBXN4, UGCG, UPF1, UQCC6, USP48, VEZT, VIRMA-DT, VMA22, VPS37A, VPS72, WBP1, WBP4, WDR26, WDR31, WDR62, WDR7, WDR93, WDSUB1, XIAP, XIST, YAE1-DT, YIPF2, YME1L1, YWHAE, Y_RNA,
ZBTB18, ZC3H15, ZDHHC16, ZDHHC7, ZEB1, ZEB1-AS1, ZFAND4, ZFHX4, ZFP30, ZFP37, ZMIZ1, ZMIZ1-AS1, ZNF181, ZNF227, ZNF236, ZNF26, ZNF345, ZNF398, ZNF44, ZNF444, ZNF503, ZNF503-AS2, ZNF521, ZNF529, ZNF569,
ZNF570, ZNF608, ZNF655, ZNF778-DT, ZNF790, ZNF804A, ZSCAN26, ZSCAN29, ZWILCH, ZWINT
